Factor: E2F1 (E2F transcription factor 1)
Organism: Homo sapiens
Source: ChIP-Atlas target genes
Method: ChIP-seq peaks within 1 kb of the transcription start site, averaged over public experiments; at most 1,000 genes are listed

Genes ranked by mean peak score (1000):
UBE2T, NOLC1, CDKN2D, LOC112694756, PCNA, PPWD1, CENPK, TUBA1B, SPC25, NDC80, METTL4, SRSF1, POLD3, CEP152, TRMT2A, RANBP1, KIF15, KIAA1143, RAD54L, GBA1, SMPD4, MZT2B, VPS29, RAD9B, FANCD2,
NCAPG, MCM3, CSTF3, H4C15, H4C14, CDK1, MXD3, GORASP2, H2AZ2, UBAP2, RFC4, ATAD2, RRM1, SRSF2, MFSD11, EXO1, MZT2A, NUSAP1, OIP5, ACAD9, SLBP, WEE1, SLX1B, SLX1A, BOLA2B,
BOLA2, FAM111A, E2F3, BUB1B, CASP8AP2, SNX5, MGME1, TPRA1, HMGB2, ARHGEF39, KIF23, TCF19, CCHCR1, H2BC17, MCM2, CDC25A, ZNFX1, BLM, ZWINT, METTL2B, BOLA2-SMG1P6, TK1, NCAPH2, LMF2, RBL1,
FAM76B, CEP57, TIPIN, MSH5, CSTF2T, CNTLN, RACGAP1, KIF18B, RDM1, HNRNPA1, CBX5, PBK, H3C15, H3C14, LIN52, ALDH6A1, METTL2A, ITGB3BP, EFCAB7, MDC1, CENPN, KIFC1, RBSN, SNRPB, GMNN,
RFC3, INCENP, TTC33, LRRC57, HAUS2, SAC3D1, NCAPD2, MRPL51, H2AX, ZFPL1, CDCA5, NUP155, REXO5, ERI2, KIF2C, MAMSTR, NFATC2IP, AURKB, INTS7, DTL, RFC1, RANBP3, RIF1, PCLAF, RNPS1,
CDCA4, PSMC3, MAGOHB, MKI67, SKP2, LMBRD2, NOP58, AKAP11, VPS26B, NCAPD3, C19orf48P, GINS3, RAB8A, METTL15, KIF18A, SPC24, DGCR8, CDC7, PRKDC, MCM4, RPS20, PLK1, CEP295, PARP2, TMEM18,
HMGN2, TSLIG1, RBBP4, RMI2, IQGAP3, CLSPN, KNTC1, TFDP1, SPAG5, GINS1, MCM6, FANCL, NUF2, RFC2, CDC23, CIAO2A, TBC1D15, CC2D1A, BRME1, DSN1, CDC6, TMEM116, ERP29, TICRR, FANCA,
TYMSOS, TYMS, PNPLA8, CENPS-CORT, CENPS, MIS18BP1, KRR1, NUDT1, MRM2, ASF1B, BRCA1, ASH2L, FAM111B, ANP32E, TTI1, RPRD1B, FDXR, SMC4, IFT80, TMEM258, FEN1, CDCA7, PRC1, HELLS, DIAPH3,
NUMA1, LRTOMT, DEPDC1B, TPM3, UMAD1, RMDN3, EZH2, TOPBP1, TF, LSM4, MYO9B, HAUS8, NUDT2, KIF24, TCP1, MRPL18, L3MBTL2, LEMD3, CHEK1, NUP214, GTSE1, COPS3, DCLRE1C, CDC25C, IPO9,
TMPO, UBE2S, ESYT1, TTF2, BIRC5, CDT1, XRCC2, LRRC8A, KYAT1, ANAPC11, ALYREF, PRIM1, COX8A, NEMP1, NEURL1B, HNRNPAB, TUBGCP3, STIL, DCLRE1B, AP4B1, PTRHD1, CENPO, ADAT1, PDS5A, SKA1,
IPO11, RAD52, PXMP2, POLE, H3C2, RCC1, TIMELESS, MYC, DHX15, PCNT, C21orf58, RFC5, AK2, DDX11, WARS2, SYCE2, CEP55, RPS29, E2F8, ZNF367, RAD51AP1, FERRY3, DCK, RRM2, CENPM,
RAD23A, SNIP1, DYNC2I2, YEATS4, RAD18, CHAMP1, RFX1, CENPI, RTTN, SNRPC, SMC3, NPM1, TMEM126B, RHNO1, FOXM1, DLG2, GINS2, ZBED11, RPS13, DHX40, POLD1, CEP131, UBR7, GON7, ZNF687,
LUC7L2, DSCC1, MMS22L, RPRD2, AATF, DNA2, SIVA1, SFR1, MELK, WDR53, FBXO45, METTL18, FIRRM, MATCAP2, MAD2L1, CYCS, ANLN, UQCC2, UHRF1, GABPB2, GPANK1, CSNK2B, ATL3, ICMT, KIF11,
PIM1, MTRFR, TEX14, RAD51C, CDKN2C, HMGB1, CDK5RAP2, RNF227, ATAD5, STAG1, CREBZF, AHCTF1, NAP1L4, DERL3, HNRNPUL1, RER1, MORN1, SLF1, KIAA0825, HNRNPH1, CHERP, MCM10, EIF2S2, RECQL, GOLT1B,
TXNDC16, GPR137C, ZNF644, CALU, STRADA, CHCHD3, NUP85, RAD21, PRIM2, MTHFD1, DNMT1, CHCHD2, H4C3, HLTF, SRSF10, PSMC3IP, HJURP, E2F1, TRIM59, RFWD3, FBXO5, TRA2B, SYNGR4, GLYATL1, FAAP24,
CEP89, EXOSC9, P4HB, ESCO2, LTN1, TBC1D31, CENPF, POP7, CTDSPL2, SLC3A2, RNASEH2A, VAPB, C9orf40, RNF168, PIP4P1, NUDT15, PAQR4, HIRIP3, LCMT2, MAPDA, RMI1, DNAJC9, PRKCSH, ODAD3, HNRNPK,
PHF1, SRSF11, ING5, HASPIN, H2BC13, H2AC13, CKAP5, MSH6, DUT, LRRC40, CENPW, UBE2C, U2SURP, TRIM37, HNRNPA3, POLE2, POLE4, MCM5, MIS12, DERL2, SRSF4, UCHL5, RO60, VCPKMT, HAUS5,
BRIP1, PPIA, RBBP8, MSH2, LRR1, MND1, SNRPA, ACTMAP, FIGNL1, RGS3, AGFG2, PIAS1, RPS16, TOP2A, H2BC11, LRRC45, CENPX, RECQL4, LRRC14, NEIL3, RCCD1, NOL8, CENPP, MCM7, AP4M1,
GANAB, HNRNPF, MNS1, H2AC11, CEP192, SUZ12, TGOLN2, MRPL37, CYB5R5, MAD2L1BP, NHLRC2, DCLRE1A, PRMT3, TMEM106C, ESPL1, ZDHHC12, SLC20A1, WDHD1, SOCS4, FCHSD2, IPO7, DYNLT2B, ZNF214, NLRP14, CHAF1B,
NPAT, ATM, RIC8B, ZBED8, GLO1, BUB3, H4C1, RPS11, ACYP1, SNRPG, PALB2, DCTN5, XRCC5, YME1L1, DCAF1, SGO1, COMMD4, LOC100421372, HSPA14, CDNF, MVK, PABIR3, SERBP1, NUP133, PA2G4,
PUM2, FANCI, GTPBP2, TRMT6, MCM8, DEK, PPIG, WDR76, MPC1, BANP, FANCC, MAT2A, LNPK, KIF2A, NCAPH, SCAF1, RTKN2, ZNF184, KIF22, MYBL2, TOMM5, USP37, CNOT9, SARNP, ORMDL2,
GPR19, FLAD1, KIF20A, BRD8, SCAF4, DDX39B, LMNB1, EMSY, HCN3, EIF3B, IQCC, CCM2, CTCF, SMC1A, RIBC1, MRPL17, SHMT1, HNRNPDL, SLC16A1, FUS, SKA2, PRR11, ZNF672, TMEM107, HAUS4,
SMC5, MMUT, CENPQ, CDKN3, ING3, ZSWIM9, LIG1, ENOPH1, PHTF2, CDK4, C5orf24, RGL1, ARPC5, TMEM60, BRD2, POLA1, ZNF611, MTG1, FDPS, UTP23, S100A13, SUPT16H, UBE2Q1, SLC25A40, DBF4,
ZNF417, NUCKS1, TUBGCP5, CHTOP, TADA1, CDKAL1, WDR90, E2F2, RAC1, QTRT1, GTPBP3, BOLA1, H2BC12, H2AC12, TOE1, MUTYH, ANKRD36C, SLC25A3, RBM14-RBM4, RBM14, PTBP1, ADSS2, MPDU1, LOC100996842, TIMM21,
FBXO15, MCMBP, MAZ, MATR3, DLGAP5, FHOD1, ING2, MAST2, SF3A2, PLEKHJ1, HADH, FAM76A, HNRNPA0, ANKRD36, RPA2, CHAF1A, SKA3, MRPL57, SAXO6, TRIQK, RAD51, ALG8, CCNA2, CFAP20, IWS1,
SMC2, CNPY3, CCDC171, PIGU, DMTF1, SIRT2, NFKBIB, HMBS, GTPBP1, LRRCC1, HSPE1-MOB4, HSPE1, HSPD1, FBXO4, ATF7IP, E2F7, PPM1D, RAD54B, LIN9, SGO2, FRG1, STT3A, CNOT1, SPATS2, CNBP,
USP1, RBM15, DONSON, UBE2D3, FKBP5, ZFYVE21, XRCC3, FMNL3, LHX2, PPME1, C2CD3, ZCCHC3, SPEN, UFD1, CDC45, PSMA1, PTAR1, BLOC1S5, CDCA7L, BRIX1, ARID3B, NFIB, RAB5IF, CEP120, NFX1,
MRPL27, EME1, POT1, EXOC4, PPAT, PAICS, NEK2, B3GAT3, BAG6, ZNF524, FIZ1, OXSR1, CEP78, HNRNPA2B1, CBX3, SMYD4, RPA1, SMG9, POLA2, USP32, LRRC26, HMCES, CENPA, DARS2, CENPL,
AGBL3, PDE4DIP, ATAD3B, SLC36A1, COX5A, ANAPC15, ATAD3A, ARPP19, ZNF789, TRIM33, NUP205, MYBL1, SSRP1, NXT1, TPX2, ZNF219, BAZ1B, RPS3, BTG3, VRK1, COX18, PABIR2, XRCC1, ARF6, SLC25A36,
ZNF268, NCOA5, NANP, TCOF1, CCDC150, TMEM245, TMEM59, MAML1, METTL25B, ISG20L2, KIF14, STK4, EEF1E1, CCP110, ACTN4, MGST3, KLHL27, TAF5, KIAA1586, ZGRF1, LARP7, SSR3, TMEM39B, H2AC16, ZNF473,
VRK3, NASP, EBP, TIFA, TMUB2, ZNF567, PPP4R3A, ATP5MC1, PRR19, PAFAH1B3, WDR62, THAP8, ARID4A, SINHCAF, CKAP2L, LAMA3, EED, LRRC20, SPDL1, ATG16L2, TM7SF3, MINK1, RAD51D, TTC23, LRRC28,
TMED1, MED4, HAT1, ZNF451, SNRPD1, CIT, H2AC17, TUBG1, RETREG3, TFRC, ADK, RHEB, UNK, YWHAE, PPIF, H3C1, FANCG, NUP210, POLQ, DPYSL2, MRPS11, MRPL46, PDZD11, KIF4A, ENTPD5,
BBOF1, NAP1L1, MTAP, MEX3C, MED9, BMAL1, LRRC58, FAM110A, OBI1, FAM185A, ZAR1L, BRCA2, YWHAQ, DDX19B, H2AZ1, FAM168A, KMT5C, HSCB, CHEK2, MYO5C, PRPF4, CDC26, RNF212B, TBC1D5, RAB5C,
ZFP91, H4C11, TRMT61B, AARS1, YTHDF2, YTHDC2, IKBIP, LPXN, CCNL1, ZNF718, TMED5, CCDC18, SBNO1, APAF1, ARHGAP19, HPS5, GTF2H1, KNL1, TNFAIP8, CDC37, DIP2A, MLH1, EPM2AIP1, RNF121, LOC100133315,
AHI1, PTGES3, ZC2HC1C, KDELR2, MTF2, TROAP, MYH9, RPP14, HTD2, XPO5, POLH, GOT1, SCAPER, CENPH, MTFR2, DYM, SLF2, H2BC14, H2AC14, FAF1, IQCB1, EAF2, CEP128, ETFBKMT, RPS6KA5,
DGLUCY, SPRYD4, DMBX1, TMEM170A, GXYLT1, POC1A, TRIP13, BRD9, SRRT, KXD1, SOX6, SLC25A11, RNF167, C11orf58, IER5, B9D1, PKD1, COP1, PLK4, FOXN2, LSM8, NUP107, AGPAT5, AGGF1, EXOSC8,
CCNT1, PAGR1, WDTC1, MAPK7, LRRC49, KHDRBS1, PMVK, CDC25B, SHMT2, CRKL, MFAP1, ATP23, POLR2J3, IL4I1, ALG10, RPAP3, AIRIM, TAF11, VTA1, NMBR, TEDC1, CD2BP2, THAP10, NUP62, ATF5,
UBA2, YTHDF1, GUK1, PDIA4, WASF2, DCAKD, CACYBP, ATRIP, EXOC5, AP5M1, RTL10, GNB1L, ARHGAP33, CPOX, ZCCHC17, SNRNP40, SYNE2, NDUFS1, EEF1B2, TRNAU1AP, ABCA7, VPS35, ZNF232, THEM6, RARS2,
ORC3, SS18L2, MRM3, GLOD4, HDAC6, PROSER1, NHLRC3, LAGE3, TEX30, AVPI1, ZNF331, HSP90B1, DERA, GPSM2, PCIF1, R3HDM2, TP53BP1, FASTK, HPF1, EIF3K, CCNG2, PNKD, AAMP, C2orf69, VPS13A,
CHMP4B, MACROH2A1, ZC3H18, ATG7, ELP6, ZNF766, MIS18A, TNKS, SETD5, TPD52L2, SMIM14, CTPS1, HSPA8, PIAS4, EIF4A2, UBXN4, NABP2, COMTD1, AGTPBP1, ZBTB14, MAP4K1, SREK1, RNF145, RALGAPA2, MRPS16
